Organism: Caenorhabditis elegans
Source: WormEnrichr library GO Cellular Component 2018
Set type: genes annotated to a Gene Ontology cellular component

Genes (19):
mppb-1, E02H1.1, prx-10, ulp-4, K07A3.3, clpp-1, Y22D7AL.10, tsfm-1, Y53F4B.39, lonp-1, T23G4.2, Y37E3.17, iscu-1, D2030.2, C08F8.2, mppa-1, C53A5.17, cts-1, pdpr-1

Set: mitochondrial matrix (GO:0005759)
